# GO0032205 negative regulation of telomere maintenance

Organism: Mus musculus
Source: miEAA, miRWalk GO mature

microRNAs (2):
- mmu-miR-149-5p
- mmu-miR-7b-5p
